Organism: Mus musculus
Source: Mouse Genome Informatics, Mammalian Phenotype annotations of single-gene genotypes

Genes whose perturbation gives this phenotype (4):
- Ppargc1a (peroxisome proliferative activated receptor, gamma, coactivator 1 alpha): Ppargc1a<tm1Brsp>/Ppargc1a<+> PMID:29925537
- Prkcq (protein kinase C, theta): Prkcq<rpea1>/Prkcq<rpea1> PMID:27603725
- Stra6 (stimulated by retinoic acid gene 6): Stra6<tm1.1Jvli>/Stra6<tm1.1Jvli> PMID:24852372
- Timp3 (tissue inhibitor of metalloproteinase 3): Timp3<tm1Hest>/Timp3<tm1Hest> PMID:18408187

Further genes annotated to more specific terms (25):
Gt(ROSA)26Sor, Plau, Ldlr, Tcra-J, Cx3cr1, Nos1, Itgb2, Plg, Ccl2, Nos2, Plat, Cd1, Cd44, Adam15, rnv8, Il10, Efemp1, Cd59a, Ccr2, Ptgs2, Icam1, Ap1g1, Cd36, Cd46, Vldlr

Phenotype: abnormal choroid vasculature morphology
any structural anomaly of the blood vessels of the choroid
Identifier: MP:0006237
Parent terms: is a abnormal optic choroid morphology; is a abnormal eye vasculature morphology
Child terms with annotated genes: choroidal neovascularization (21); abnormal choriocapillaris morphology (8)
